Organism: Nakaseomyces glabratus CBS 138
Source: Gene Ontology annotations
Aspect: biological process
Evidence codes: IEA electronic annotation

Genes annotated directly (3):
- CAGL0F01397g: acts upstream of or within, IEA
- CAGL0I07029g: acts upstream of or within, IEA
- GLC7 (type 1 serine/threonine-protein phosphatase catalytic subunit GLC7): acts upstream of or within, IEA

GO term: deactivation of mitotic spindle assembly checkpoint
A positive regulation of the mitotic metaphase/anaphase transition that results from deactivation of the mitotic spindle assembly checkpoint.
Identifier: GO:1902426
Synonyms: mitotic spindle assembly checkpoint silencing; mitotic spindle assembly deactivation
Parent terms: is a negative regulation of mitotic spindle assembly checkpoint signaling
